# GO0006661 phosphatidylinositol biosynthetic process

Organism: Homo sapiens
Source: miEAA, miRWalk GO mature

microRNAs (116):
hsa-miR-421, hsa-let-7b-5p, hsa-miR-519a-3p, hsa-miR-221-3p, hsa-miR-23b-3p, hsa-let-7e-5p, hsa-miR-30d-5p, hsa-miR-200a-3p, hsa-miR-1301-3p, hsa-miR-365a-3p, hsa-mir-106b, hsa-miR-32-5p, hsa-miR-103a-3p, hsa-miR-423-5p, hsa-miR-429, hsa-miR-23a-3p, hsa-mir-106a, hsa-miR-192-5p, hsa-miR-125b-5p, hsa-miR-744-5p, hsa-miR-100-5p, hsa-miR-27a-3p, hsa-miR-29b-3p, hsa-miR-200b-3p, hsa-miR-122-5p,
hsa-miR-145-5p, hsa-miR-99b-5p, hsa-miR-7-5p, hsa-miR-484, hsa-miR-216a-5p, hsa-miR-20a-5p, hsa-miR-378a-3p, hsa-miR-205-5p, hsa-miR-519c-3p, hsa-miR-132-3p, hsa-miR-671-5p, hsa-miR-130b-3p, hsa-miR-193b-3p, hsa-miR-326, hsa-miR-29a-3p, hsa-miR-22-3p, hsa-miR-877-5p, hsa-miR-346, hsa-miR-19b-3p, hsa-miR-425-5p, hsa-miR-10a-5p, hsa-miR-1-3p, hsa-miR-19a-3p, hsa-miR-107, hsa-miR-140-5p,
hsa-miR-181b-5p, hsa-miR-124-3p, hsa-miR-519d-3p, hsa-miR-106b-5p, hsa-miR-1260b, hsa-miR-181a-5p, hsa-miR-376a-3p, hsa-miR-503-5p, hsa-miR-331-3p, hsa-miR-30c-2-3p, hsa-miR-149-5p, hsa-miR-29c-3p, hsa-miR-877-3p, hsa-miR-494-3p, hsa-miR-128-3p, hsa-miR-330-3p, hsa-miR-155-5p, hsa-miR-93-5p, hsa-miR-1226-3p, hsa-miR-296-3p, hsa-miR-769-3p, hsa-miR-106b-3p, hsa-miR-17-5p, hsa-miR-182-5p, hsa-miR-324-5p,
hsa-let-7a-5p, hsa-miR-18a-5p, hsa-miR-15b-5p, hsa-miR-222-3p, hsa-miR-589-5p, hsa-miR-324-3p, hsa-miR-21-5p, hsa-miR-26b-5p, hsa-miR-98-5p, hsa-miR-200c-3p, hsa-miR-106a-5p, hsa-miR-93-3p, hsa-miR-320a-3p, hsa-miR-16-5p, hsa-miR-215-5p, hsa-miR-126-3p, hsa-miR-186-5p, hsa-miR-34a-5p, hsa-miR-27b-3p, hsa-miR-141-3p, hsa-miR-148b-3p, hsa-miR-320b, hsa-miR-217-5p, hsa-miR-26a-5p, hsa-miR-214-3p,
hsa-miR-144-3p, hsa-miR-615-3p, hsa-miR-92a-3p, hsa-miR-1229-3p, hsa-miR-184, hsa-miR-18a-3p, hsa-miR-30a-5p, hsa-miR-335-5p, hsa-miR-10b-5p, hsa-miR-133a-3p, hsa-miR-30b-5p, hsa-miR-191-5p, hsa-miR-30c-5p, hsa-let-7i-5p, hsa-miR-101-3p, hsa-miR-328-3p
